Organism: Saccharomyces cerevisiae S288C
Source: Alliance of Genome Resources disease annotations
Evidence codes: IEA electronic annotation

Associated genes (1):
- TEP1 (putative phosphatidylinositol-3,4,5-trisphosphate 3-phosphatase): marker via orthology, IEA based on Pten (Rno)

Further genes annotated to more specific terms (93):
- RRP40 (exosome non-catalytic core subunit RRP40)
- MSH3 (mismatch repair protein MSH3)
- GPX1 (glutathione peroxidase GPX1)
- POL30 (proliferating cell nuclear antigen)
- IDP3 (isocitrate dehydrogenase (NADP(+)) IDP3)
- ECM21 (Ecm21p)
- ECM5 (Ecm5p)
- SUA5 (threonylcarbamoyladenylate synthase)
- GIS1 (histone demethylase GIS1)
- NOP13 (Nop13p)
- ALY2 (Aly2p)
- GCV2 (glycine decarboxylase subunit P)
- YVC1 (Yvc1p)
- GLR1 (glutathione-disulfide reductase GLR1)
- NUP84 (Nup84p)
- CSR2 (Csr2p)
- RPD3 (histone deacetylase RPD3)
- PTP1 (tyrosine protein phosphatase PTP1)
- GUD1 (guanine deaminase)
- YPR1 (trifunctional aldehyde reductase/carbonyl reductase (NADPH)/glucose 1-dehydrogenase (NADP(+)) YPR1)
- AAH1 (adenine deaminase)
- RIM8 (Rim8p)
- RAD10 (DNA repair protein RAD10)
- NTG1 (bifunctional N-glycosylase/AP lyase NTG1)
- HMX1 (Hmx1p)
- MRE11 (MRX complex nuclease subunit)
- ALY1 (Aly1p)
- MUP1 (Mup1p)
- SMF2 (divalent metal ion transporter SMF2)
- FUS3 (mitogen-activated serine/threonine-protein kinase FUS3)
- PCC1 (chromatin DNA-binding EKC/KEOPS complex subunit PCC1)
- CTT1 (catalase T)
- CDD1 (cytidine deaminase)
- KAE1 (tRNA N6-adenosine threonylcarbamoyltransferase)
- NPL3 (mRNA-binding protein NPL3)
- PLC1 (phosphatidylinositol phospholipase C)
- NMA111 (Nma111p)
- YJR096W (aldo-keto reductase superfamily protein)
- ARC40 (Arc40p)
- COY1 (CCAAT displacement transcription factor COY1)
- TSC11 (TORC2 complex subunit TSC11)
- BUD2 (GTPase-activating protein BUD2)
- SET2 (histone methyltransferase SET2)
- RAD3 (TFIIH/NER complex ATP-dependent 5'-3' DNA helicase subunit RAD3)
- NDC80 (kinetochore-associated Ndc80 complex subunit NDC80)
- GCY1 (glycerol 2-dehydrogenase (NADP(+)) GCY1)
- MET13 (methylenetetrahydrofolate reductase (NAD(P)H) MET13)
- CYC8 (transcription regulator CYC8)
- SDP1 (mitogen-activated protein kinase tyrosine protein phosphatase SDP1)
- MSG5 (tyrosine/serine/threonine protein phosphatase MSG5)
- FKH1 (forkhead family transcription factor FKH1)
- YBR053C (regucalcin)
- KIP3 (tubulin-dependent ATPase KIP3)
- LDB19 (Ldb19p)
- TRM82 (Trm82p)
- CGI121 (Cgi121p)
- PRE3 (proteasome core particle subunit beta 1)
- SMF1 (divalent metal ion transporter SMF1)
- SOD2 (superoxide dismutase SOD2)
- KSS1 (mitogen-activated serine/threonine-protein kinase KSS1)
- NTG2 (bifunctional N-glycosylase/AP lyase NTG2)
- JHD2 (histone demethylase)
- COX2 (cytochrome c oxidase subunit 2)
- CTA1 (catalase A)
- RPH1 (Rph1p)
- CTK1 (cyclin-dependent serine/threonine protein kinase CTK1)
- POL2 (DNA polymerase epsilon catalytic subunit)
- SMF3 (putative divalent metal ion transporter SMF3)
- ROD1 (Rod1p)
- IDP2 (isocitrate dehydrogenase (NADP(+)) IDP2)
- HOG1 (mitogen-activated protein kinase HOG1)
- MET12 (methylenetetrahydrofolate reductase (NAD(P)H) MET12)
- ROG3 (Rog3p)
- EFT2 (elongation factor 2)
- EST2 (telomerase reverse transcriptase)
- NUP133 (Nup133p)
- GTT2 (glutathione transferase GTT2)
- HYR1 (peroxiredoxin HYR1)
- RAD26 (DNA-dependent ATPase RAD26)
- VMA5 (H(+)-transporting V1 sector ATPase subunit C)
- BCK1 (mitogen-activated protein kinase kinase kinase BCK1)
- NUF2 (kinetochore-associated Ndc80 complex subunit NUF2)
- EFT1 (elongation factor 2)
- BUD32 (serine/threonine protein kinase BUD32)
- RNY1 (ribonuclease T2)
- TRE1 (Tre1p)
- RAD2 (ssDNA endodeoxyribonuclease RAD2)
- CDC15 (serine/threonine protein kinase CDC15)
- GPX2 (glutathione peroxidase GPX2)
- HRR25 (serine/threonine protein kinase HRR25)
- TEL1 (DNA-binding protein kinase TEL1)
- PTP3 (tyrosine protein phosphatase PTP3)
- CRM1 (exportin CRM1)

Disease: stomach disease
A gastrointestinal system disease that is located in the stomach.
Identifier: DOID:76
Synonyms: gastric disease; gastric diseases; gastropathy; stomach diseases; stomach disorder
Parent terms: is a gastrointestinal system disease
Child terms with annotated genes: hiatus hernia (8); gastritis (3); Cronkhite-Canada syndrome (7); peptic ulcer disease (13); Stomach Neoplasms (69)
